# GLMP (glycosylated lysosomal membrane protein)

Organism: Homo sapiens
Source: ChEA3 tissue library, other lower GI
Content: genes co-expressed with the factor in samples of this tissue

Co-expressed genes (300):
PLPPR2, SHISA4, VPS18, MXRA8, CYB5R3, LY6E, CD248, CDC42EP1, SNX8, PCOLCE, HSPB6, VASN, NRSN2, EHD2, SLC1A5, USB1, CCDC106, OLFML3, LYNX1, GAA, THY1, DLGAP4, FHL3, SHMT2, CNN2,
TSPAN4, ZYX, NPC2, FXYD5, GPC1, AGPAT1, RTL8C, HOXD11, RTN2, ABHD4, BCORL1, CDIP1, SIGMAR1, MRPL10, TMEM109, KIF26A, PIGT, FSCN1, SLC29A3, GRINA, SSC5D, ST6GALNAC4, EFEMP2, MRGPRF, UBE2L6,
PDLIM2, APEX1, SLC9A1, CLIP3, PHF23, RIPOR1, CCDC71, CALHM2, TGFB1I1, CDK4, TSPAN9, STX5, SERPINH1, KLHDC8B, SCAMP3, TMEM256-PLSCR3, CCDC97, EPHB6, SPON2, SLC39A13, CDC42EP2, MAGEH1, RAB5C, TWIST2, PRKACA,
APBB1, PPP1R18, KCNIP3, IGFBP6, TAB1, ABHD8, FBXO17, PLD3, MLF2, SELENOM, ISLR, PLBD2, MSC, G6PD, CD276, NCDN, PI4K2A, NAB2, GYPC, PRAF2, PKIG, CD99L2, CD99, MFGE8, FKBP10,
OAF, MAPK7, FGD1, FBLN5, SYNGR1, MYADM, BMP1, DBN1, RCN3, PRCC, LRPAP1, SYDE1, UBE2I, AEBP1, VEGFB, STING1, CUEDC2, SLC35B2, COPS7A, C11orf24, CPZ, EMD, OSBPL5, GPSM1, SHISA5,
RNF187, HPS1, C1QTNF6, TAX1BP3, STXBP1, MANBAL, AP2M1, RAD23A, GBA1, AAR2, ARHGAP1, PIANP, NAGA, SV2A, COPZ1, CTIF, NRBP1, NAA80, COLGALT1, MARVELD1, EMP3, RARRES2, PDGFRB, UAP1L1, ADRA2C,
COMT, SLC25A6, AHDC1, UBTD1, FHL2, MRTFA, HS1BP3, AP2A1, PTPN23, CAPZB, ENG, ERF, HSPB2, SORBS3, CTSK, CEND1, BGN, DOLK, NCKAP5L, ATG9A, ACP5, SERPINF1, SCARF2, GCK, PLCD3,
PLPP7, BMERB1, PLPP1, SLC38A5, LRRC20, FNDC4, AARS1, EFS, CIZ1, RAB7B, NINJ1, TUBB6, SLC12A4, MAGED1, MARK4, ADISSP, RNF25, GLIPR2, CBS, PLCD1, NXN, EIF3H, EHD3, ECSIT, ZBTB4,
EIF3F, CARD9, RNF26, FKBP7, URM1, GLIS2, STMN3, TSKU, TOX2, EEFSEC, APOC1, MBOAT7, CPT1C, RIC8A, MEIS3, UROD, CDKN2C, DCTN2, LGALS3BP, MRAS, FADS2, REM1, RHOG, PLOD3, LDOC1,
NCOR2, AGAP2, RAB33A, CHPF2, SZRD1, PGAM1, RAB34, IP6K3, MOSPD3, TP53I11, TSC22D4, RAMP1, RPL8, MFAP2, TNFSF12, SNAPC2, KCNK4, CSDC2, TMEM115, RIN1, MAD2L2, FKBP11, COPZ2, CLIP2, RNF167,
NLE1, PIP5K1C, YIF1A, PDLIM7, FEZ1, NOB1, P3H3, CCDC86, RNH1, SCAP, CLPTM1, KCTD17, NKIRAS2, S100A6, TFE3, GPR153, MASP1, FBXL12, FIBP, NECTIN2, POMGNT2, SLC7A8, BYSL, SGSH, REXO2,
PRRT1, TGFB1, TPP1, RACK1, OXA1L, SGTA, SH3GL1, GALK1, CHST2, MID1IP1, LHPP, EGLN2, CAVIN3, SEC61B, RTL8A, ZNF777, FBLIM1, SLC4A3, HLX, MMP2, ARMCX6, IFFO1, SOX12, SIDT2, PROCR
